Transcription factor: Top3beta (Topoisomerase 3beta) (part 1 of 3)
Species: Drosophila melanogaster
Database: TFLink, small- and large-scale evidence

Targets (9061):
0670, 1, 128up, 14-3-3epsilon, 14-3-3zeta, 18w, 18w-RA, 2mit, 3, 312, 4E-T, 5-HT1A, 5-HT1B, 5-HT2-RB, 5-HT2A, 5-HT2B, 5-HT7, 5PtaseI, 7B2, 7B2-RB, a, a10, a6, AANATL4, AANATL6,
Aasdh, Aatf, Aats-gly-RB, Aats-lys-RC, Aats-val-RA, aay, ab, ABCB7, ABCB7-RA, ABCB7-RB, ABCD, Abcd3, abd-A, Abd-B, Abi, Abl, abo, Abp1, abs, Ac13E, Ac3, Ac76E, Ac78C, Ac78C-RA, Acadvl,
ACAT, Acat2, Acbp1, Acbp2, ACC, AcCoAS, Ace, Acer, Acf, achi, Achl, acj6, Ack, Ack-like, Acn, Acox3, Acox57D-p, Acp1, Acp33A, Acp53C14a, Acp53C14c, Acp54A1, Acp62F, Acp65Aa, Acp76A,
Acsf2, Acsl, Acsl-RA, ACSL1, Acsx3, Acsx4, Act42A, Act5C, Act87E, Actbeta, Actn, Actn3, ACXD, Acyp2, Ada, Ada1-2, Ada2a, Ada2b, Ada3, AdamTS-A, AdamTS-B, Adar, Adck1, Adck5, Adf1,
Adgf-A, Adgf-A2, Adh, Adhr, Adi1, AdipoR, Adk2, Adk3, AdoR, adp, Adsl, Adss, Aduk, Ae2, Aef1, aft, Afti, AGBE, AGBE-RA, ago, AGO1, AGO2, Agpat1, Agpat2, Agpat3,
Agpat4, Agps, agt, Ahcy, AIF, AIMP1, AIMP2, ais, Ak1, Ak3, Ak6, Akap200, AkhR, akirin, Akr1B, Akt, Aladin, AlaRS, AlaRS-m, Alas, alc, Ald1, Aldh, Aldh-III, Aldh-III-RE,
Aldh-III-RI, Aldh-RA, Aldh7A1, Alg1, Alg10, Alg13, Alg3, Alg7, Alg9, Alh, Alh-RI, Alhambra, ALiX, Alk, alka, AlkB, Alms1a, aln, Alp1, Alp12, Alp4, Alp5, Alp6, alph, alph-RE,
alpha-catenin-related-RA, alpha-Catr, alpha-Est1, alpha-Est5, alpha-Est7, alpha-Est8, alpha-Est9, alpha-Man-Ia, alpha-Man-Ib, alpha-Man-IIb, alpha4GT1, alpha4GT2, alphaCOP, alphaSnap, alphaTry, alphaTub67C, alphaTub84B, Alr, Als2, AlstR-RB, alt, Ama, amn, amon, amos,
AMPdeam, Amph, AMPKalpha, Amun, ana2, ana3, Ance, Ance-5, anchor, angel, Ank, Ank2, Ank2-RH, Ankle2, anne, anon-WO0140519.217, anon-WO0140519.53, anox, Anp, Anp32a, Ant2, Antp, AnxB10, AnxB11, AnxB9,
aop, aos, AOX1, AOX3, ap, AP-1gamma, AP-1mu, AP-2alpha, AP-2mu, AP-2sigma, Apc, APC10, ApepP, aph-1, aPKC, Apl, Aplip1, apn, apolpp, Apoltp, app, Appl, Aprt, Aps, apt,
apt-RB, Apt1, AQP, aqz, ara, aralar1, Arc1, Arc2, aret-RB, aret-RC, Arf1, Arf6, ArfGAP1, ArfGAP3, Arfip, Arfrp1, arg, Argk1, Argk2, Argl, Argp, ArgRS-m, ari-1, ari-2, Ark-RB,
Arl1, Arl2, Arl4, Arl5, Arl6, Arl8, arm, armi, Arms, Arp1, Arp10, Arp2, Arp53D, Arp6, Arp8, Arpc2, Arpc3A, Arpc4, arr, Arr1, Arr2, Art1, Art2, Art3, Art4,
Art7, Art8, Arts, arx, Asap, Asator, Asciz, asf1, ash1, ash2, Ask1, asl, AsnRS, AsnRS-m, AsnS, asp, Asph, ASPP, aspr, asrij, ast, AstA, AstA-R1, AstA-R2, AstC,
AstC-R1, AstC-R2, AstCC, asun, Asx, Atac2, ATbp, Atet, Atf3, Atg1, Atg13, Atg14, Atg16, Atg17, Atg18a, Atg18b, Atg2, Atg3, Atg4b, Atg5, Atg6, Atg7, Atg8a, atilla, atl,
atms, atos, Atox1, ATP6AP2, ATP7, ATP8A, ATP8B, Atpalpha, ATPCL, ATPsynB, ATPsynbeta, ATPsynC, ATPsynCF6, ATPsynD, ATPsyndelta, ATPsynE, ATPsynepsilonL, ATPsynF, ATPsynG, ATPsynGL, ATPsynO, AttA, AttB, Atu, Atx2,
Atxn7, aurA, aus, aux, ave, Aven, awd, Awh, axed, Axn, axo, Axs, Axs-RB, Axud1, az2, B-H1, B4, B52, B9d1, bab2, babo, babos, Bacc, baf, bai,
Baldspot, ball, bam, Bap170, Bap60, BaraC, barc, bard, bark, barr, baz, bbc, bbc-RB, Bbd, bbg, bbg-RC, BBIP1, BBS1, BBS1-RA, BBS9, bbx, bc10, BCAS2, Bcat, bcd,
BcDNA, BcDNA.GH02439, BcDNA.GH02712, BcDNA.GH03108, BcDNA.GH04637, BcDNA.GH04802, BcDNA.GH04922, BcDNA.GH05095, BcDNA.GH05582, BcDNA.GH06032, BcDNA.GH06193, BcDNA.GH06717, BcDNA.GH07466, BcDNA.GH07921, BcDNA.GH08385, BcDNA.GH08773, BcDNA.GH08789, BcDNA.GH09358, BcDNA.LD23371, BcDNA:AT03227, BcDNA:LD21794, bchs, BCL7-like, bcn92, Bcs1,
bdg, bdwf, be, BEAF-32, BEAF-32-RA, beag, beat-Ia, beat-Ia-RA, beat-Ic, beat-IIa, beat-IIb, beat-IIb-RA, beat-IIIa, beat-IIIa-RA, beat-IIIb, beat-IIIc, beat-IV, beat-Va, beat-Vb, beat-Vc, beat-VI, beat-VII, beat-VII-RD, bel, Bem46,
ben, bero, Best1, Bet1, Bet3, Bet5, beta'COP, beta-Man, beta-PheRS, beta-Spec, beta3GalTII, beta4GalNAcTA, beta4GalNAcTB, beta4GalT7, betaCOP, betaggt-I, betaTry, betaTub56D, betaTub97EF, Bgb, bgm, BHD, Bhmt, bi, BI-1,
bib, BicC, BicD, Bicra, bif, bigmax, Bili, Bin1, bin3, bip1, bip2-RA, bl-RB, blanks, Blimp-1, Blm, blo, Blos1, Blos3, Blos4, blot, blot-RB, blot-RC, blp, blw, bma,
Bmcp, bmm, bnb, BNIP3, bnk, bnl, boca, bocks, BOD1, Boh1, Boh2, boi, boi-RD, bol, BomBc1, BomBc3, BomS1, BomS2, BomS3, BomS6, BomT1, BomT2, BomT3, bon, bonsai,
Boot, bor, bora, BORCS5, BORCS6, BORCS7, borr, botv, bou, bowl, BoYb, BP1011, Br140, brat, Brca2, Brd7-9, Brd8, Bre1, Brf, brk, brm, Bro, brp, brp-RF, Brr2,
bru-2-RE, bru-3-RA, bru1, bru2, bru3, brun, brv3, BRWD3, brwl, bs, bsd, bsf, Bsg, bsh, bsk, BTBD9, BtbVII, btd, BthD, Btk, btl, Btnd, btsz, btz, btz-RB,
Bub1, BubR1, Buffy, bug, Bug22, Bulli, bun, bves, bwa, Bx, Bx42, by, bys, c(3)G, c11.1, c12.1, c12.2, C15, C1GalTA, C3G, ca, Ca-alpha1D, Ca-alpha1T, Ca-beta, Ca-Ma2d,
cac, cact, cad, Cad74A, Cad86C, Cad87A, Cad88C, Cad96Ca, Cad96Cb, Cad99C, CadN, CadN2, Cadps, Caf1-105, Caf1-105-RA, Caf1-180, Caf1-180-RB, cag, CAH1, CAH14, CAH2, CAH3, CAH8, CAHbeta, cal1,
CalpA, CalpB, CalpC, Calr, Calx, caly, Cam, CaMKI, CaMKII, Camp, Camta, cana, CanA-14F, CanB, CanB2, CAP, Cap-D3, Cap-D3-RA, Cap-G, Cap-H2, Cap-H2-RB, Cap-RA, Capa, Caper, Capr,
capricious-like, caps, capt, capu, car, CARPB, CASK, casp, casp-RB, cass, Cat, Catsup, caup, cav, caz, Cbl, Cbp20, Cbp53E, Cbp80, Golgin97, cbt, Ccdc114, CCDC53, Ccdc56, Ccdc85,
CCHa2-R, CCKLR-17D1, CCKLR-17D3, Ccm3, Ccn, Ccp84Aa, Ccs, CCS-RA, CCS-RB, CCT2, CCT3, CCT4, CCT5, Cct5-RB, CCT6, CCT7, CCT8, Ccz1, CD98hc, Cda5, Cda9, CDase, Cdc14, Cdc16, cdc16-RA,
Cdc27, Cdc37, Cdc42, Cdc45, Cdc5, Cdc50, Cdc6, Cdc7, Cdep, CdGAPr, cdi, cdi-RA, Cdk1, Cdk12, Cdk1l, Cdk2, CDK2AP1, Cdk4, Cdk5alpha, Cdk7, Cdk8, Cdk9, cdm, Cds, CecA1,
CecA2, Ced-12, ced-6, Cen, CenB1A, cenB1A-RB, CenG1A, Cenp-C, Cep135, Cep164, Cep97, cer, Cerk, cert, cerv, Cf2, Cfp1, Cftr, cg, cg-RF, CG10005, CG10011, CG10019, CG10026, CG10039,
CG10039-RB, CG10053, CG10062, CG10062-RA, CG10064, CG10064-RA, CG10077, CG10089, CG10097, CG10098, CG10126, CG10132, CG10137, CG10139, CG10147, CG10151, CG10151-RD, CG10154, CG10154-RA, CG10164, CG10165, CG10171, CG10175, CG10175-RC, CG10177,
CG10182, CG10194, CG10195, CG10205, CG10208, CG10209, CG10211, CG10220, CG10222, CG10232, CG10237, CG10237-RC, CG1024, CG10249-RJ, CG10254, CG10257, CG10260-RB, CG10265-RB, CG10283, CG10283-RB, CG10284, CG10286, CG10300, CG10307, CG10311,
CG10321, CG10324, CG10332, CG10333, CG10338, CG10340, CG10345, CG10345-RA, CG10347, CG10348, CG10352, CG10353, CG10353-RD, CG10355, CG10357, CG10365, CG10375, CG10383, CG10384, CG10395, CG10405, CG10413, CG10418, CG10431, CG10431-RA,
CG10433, CG10435, CG10438, CG10444, CG10445, CG10459, CG10462, CG10466, CG10474, CG10479, CG10481, CG10481-RB, CG10494, CG10508, CG10508-RG, CG10508-RH, CG10509, CG10510, CG10512, CG10512-RA, CG10516, CG10517, CG10527, CG10543, CG10543-RC,
CG10555, CG10561, CG10562, CG10565, CG10570, CG10576, CG10581, CG10584, CG10591, CG10600, CG10602, CG10621, CG10631, CG10634, CG10646, CG10650, CG10654, CG10657, CG10660, CG10663, CG10669, CG10700, CG10713, CG10725, CG10725-RB,
CG10727, CG10731, CG10731-RA, CG10737, CG10738, CG10738-RA, CG1074, CG10747, CG10799, CG10802, CG10803, CG10804, CG10809, CG10822, CG10841, CG10853, CG10854, CG10859, CG10863, CG10864, CG10866, CG10874, CG10874-RB, CG10877, CG10898,
CG10903, CG10907, CG10911, CG10914, CG10916, CG10918, CG1092, CG10931, CG10934, CG10947, CG10948, CG10948-RB, CG10949, CG10970, CG10973, CG10979, CG10982, CG10984, CG10984-RB, CG11000, CG11008-RA, CG1103, CG11030, CG11034, CG11035,
CG11049-RE, CG1105, CG11050, CG11052, CG11069, CG11071-RA, CG11073-RA, CG11076, CG11085, CG11089, CG11095, CG11099, CG11109, CG11110, CG11122, CG11123, CG11125, CG11127, CG11138-RC, CG11147, CG11151, CG11155, CG1116, CG11164, CG11164-RA,
CG11168, CG11168-RA, CG11178, CG11180, CG11180-RA, CG11191, CG11198-RA, CG11200, CG11247, CG11248, CG11257, CG11257-RA, CG11267, CG11269, CG11271, CG11275, CG11279, CG11279-RA, CG11293-RA, CG11294, CG11298, CG11309, CG11317, CG11333, CG11345,
CG11352-RD, CG11353, CG11356, CG11357, CG11360, CG11362, CG11367, CG11373, CG11381, CG11396, CG11398, CG11400, CG11403, CG11409, CG11413, CG11414, CG11417, CG1142, CG11426, CG11436, CG11437-RA, CG11444, CG11449, CG11454, CG11456,
CG1146, CG11473-RA, CG11498, CG11504-RA, CG11523, CG11531, CG11537, CG11537-RA, CG11551-RA, CG11560, CG11560-RA, CG11562, CG11586, CG11590, CG11593, CG11594, CG11597, CG11597-RA, CG11601, CG11608, CG11608-RA, CG11617, CG11619, CG11629, CG11630,
CG11630-RA, CG11638, CG11638-RA, CG11655, CG11658, CG11664, CG11664-RA, CG11669-RA, CG11674, CG11679, CG11686, CG11694, CG11699, CG11700, CG11703, CG11714, CG1172, CG11723, CG11737, CG11741, CG11741-RA, CG11760, CG11768, CG11768-RA, CG11771,
CG11776-RA, CG11777, CG11777-RA, CG11779, CG11779-RA, CG11779-RB, CG11788, CG11790, CG11791, CG11808, CG11811, CG11815, CG11825, CG11838-RB, CG11839, CG11839-RA, CG11841, CG11841-RA, CG11848-RA, CG11854, CG11854-RA, CG11857, CG11858, CG11859-RA, CG11870-RC,
CG11872-RA, CG11873-RA, CG11878, CG11882, CG11883, CG11885, CG11891, CG11898, CG11898-RB, CG11905, CG11905-RJ, CG11906, CG11935, CG11955, CG11961, CG11963-RB, CG11964, CG11970, CG11975, CG11983, CG11986, CG11999, CG12010, CG12010-RB, CG12014-RA,
CG12016, CG12020, CG12020-RA, CG12024, CG12024-RB, CG12025, CG12035, CG12036, CG12047, CG12054, CG12057, CG12065, CG12071, CG12071-RA, CG12075, CG12077-RA, CG1208, CG12081, CG12091, CG12093, CG12099, CG12104, CG12106, CG12107, CG12112,
CG12115, CG12121, CG12123, CG12126, CG12128, CG12128-RA, CG12129, CG1213, CG12133, CG12134, CG12155, CG12159, CG12159-RA, CG12164, CG12164-RA, CG12170, CG12171, CG12177, CG12187-RA, CG12194, CG12213, CG12213-RB, CG12214-RB, CG12219, CG12224,
CG12224-RA, CG12229, CG12236, CG12237, CG12253, CG12258, CG12260, CG12268, CG12269-RA, CG1227, CG12278, CG12288, CG12288-RA, CG12289, CG12290, CG12299, CG12316, CG12320, CG12320-RA, CG1233, CG12338-RA, CG12341, CG12355, CG12376, CG12379,
CG12391, CG12395, CG12402, CG12490, CG12490-RA, CG12499, CG12502, CG12507, CG12507-RB, CG12520, CG12521, CG12522, CG12522-RA, CG12531, CG12531-RA, CG12535, CG12541, CG12560, CG12576, CG12589, CG12594, CG12605, CG12605-RC, CG12608, CG12617,
CG12617-RA, CG12643, CG1265, CG12659, CG12676-RA, CG12684, CG12698, CG12702, CG1271, CG12713, CG12716, CG12728, CG12730, CG12746, CG1275, CG12765-RA, CG12768, CG12769, CG12769-RB, CG12772-RA, CG12773, CG12783, CG12808, CG12811, CG12814,
CG12816, CG12817, CG12848, CG12849, CG12851, CG12853, CG12869, CG12877, CG12880, CG12883, CG12902, CG12909, CG12910, CG12910-RA, CG12912, CG12914, CG12917, CG12923, CG12923-RA, CG12929, CG12929-RA, CG12929-RB, CG12935, CG12942, CG12945,
CG12948, CG12950-RA, CG12963, CG12963-RB, CG12963-RD, CG12974, CG12977-RA, CG12982, CG12984, CG12984-RA, CG12986, CG1299, CG12991, CG12992, CG12992-RB, CG12994, CG13001, CG13002, CG13004, CG13004-RA, CG13005, CG13014, CG13016, CG13029, CG13031,
CG13036-RA, CG13040, CG13044, CG13045, CG13050, CG13050-RA, CG13054, CG13055, CG13064, CG13064-RA, CG13075, CG13082, CG13084, CG13084-RA, CG13085, CG13086, CG13087-RA, CG13088, CG13088-RA, CG1309, CG13097, CG13108, CG13110, CG13113, CG13113-RA,
CG13116, CG13117, CG13124, CG13125-RA, CG13126, CG13127, CG13148, CG13151, CG13151-RA, CG13160, CG13160-RA, CG13165-RA, CG13168, CG13168-RB, CG13169, CG13169-RA, CG13170, CG13170-RA, CG13185, CG13192, CG13196, CG13197, CG13198, CG13204, CG13216,
CG13217, CG13220, CG13228, CG13229, CG13243, CG13245, CG13248, CG13252, CG13255, CG13258, CG13258-RA, CG13278-RA, CG13287, CG13287-RA, CG13293, CG13295, CG13300, CG13305, CG13306, CG13318, CG13319, CG13323, CG13326, CG13331, CG13334,
CG13337, CG13337-RA, CG13339, CG13339-RA, CG13342, CG13344, CG13344-RA, CG13365, CG13366-RB, CG13367, CG13375, CG13377, CG13382, CG13398, CG13403, CG13403-RA, CG13404, CG13408, CG13422-RA, CG13426, CG13436, CG13445, CG13445-RA, CG13454, CG13482,
CG13484, CG13494, CG13501, CG13502, CG13502-RA, CG13506, CG13510, CG13511, CG13511-RA, CG13514, CG13526, CG13526-RA, CG13531, CG13532, CG13538, CG13551, CG13557, CG13557-RA, CG13559, CG13559-RA, CG13560, CG13560-RA, CG13562, CG13569, CG13577,
CG13579, CG13585, CG13594, CG1360, CG13603, CG13605, CG13615, CG13622, CG13625, CG13630, CG13631, CG13639, CG13640, CG13643, CG13653, CG13653-RA, CG13654, CG13667, CG13667-RB, CG13671, CG13676, CG13679, CG13685, CG13689, CG13692,
CG13693, CG13694, CG13698, CG13700, CG13707, CG1371, CG13720, CG13722, CG13737, CG13738, CG13739, CG13742, CG13743, CG13748, CG13751, CG13762-RB, CG13766, CG13770, CG13775, CG13775-RA, CG13776, CG13784, CG13793, CG13793-RA, CG13800-RA,
CG13806, CG13810, CG13810-RA, CG13813, CG13829, CG13840, CG13843, CG13850, CG13868, CG13869, CG1387, CG13871, CG13871-RA, CG13875, CG13887, CG13887-RB, CG13887-RC, CG13893, CG13894, CG13896, CG13897-RA, CG13898, CG13901, CG13904, CG13907,
CG13912, CG13917, CG13919, CG13920, CG13921, CG13921-RC, CG13928, CG13931, CG13937, CG13946, CG13949, CG13954, CG13954-RB, CG13955, CG13966-RA, CG13970, CG13970-RA, CG13978, CG13982, CG13999, CG14006, CG14011, CG14020, CG14024, CG14036,
CG14036-RA, CG14042, CG14050, CG1407, CG14073, CG14082, CG14085, CG14086, CG14106, CG14106-RA, CG14107, CG14111, CG14111-RA, CG14118, CG14120, CG14132, CG14135, CG14137, CG14151, CG14153, CG14154, CG14154-RB, CG1416, CG1418, CG14182,
CG14183, CG14186, CG14187, CG14194, CG14196, CG14200, CG14200-RA, CG14207, CG14207-RA, CG14210, CG14220, CG14223, CG14225-RA, CG14227, CG14234, CG14235-RA, CG14237, CG14244, CG14252, CG14253, CG14257, CG14270, CG14275, CG14285, CG14292,
CG14292-RA, CG14301, CG14304, CG14304-RB, CG14312, CG14313, CG14313-RA, CG14314, CG14321, CG14321-RA, CG14322, CG14326, CG14327, CG14331, CG14331-RC, CG14339, CG14346, CG14351-RA, CG14353-RA, CG14369, CG14372-RB, CG14380, CG14384, CG14395, CG14397,
CG14398, CG1440, CG14400, CG14401, CG14408, CG14408-RC, CG1441, CG14411, CG14414, CG14431, CG14434, CG14435, CG14438-RB, CG14439, CG14439-RA, CG14440, CG14441, CG14442, CG14442-RA, CG14445, CG14446-RA, CG14450, CG14450-RA, CG14464, CG14478,
CG14480, CG14481, CG14487-RA, CG14490, CG14502, CG14511, CG14515, CG14537, CG14540, CG14545, CG14556, CG14558, CG14561, CG14562, CG14570, CG14591, CG14598, CG14610, CG14613, CG14625, CG14625-RB, CG14628, CG1463, CG14630, CG14630-RA,
CG14631, CG14635, CG14635-RA, CG14641, CG14642, CG14644, CG14645, CG14646, CG14647, CG14656-RA, CG14657, CG14662, CG14664, CG14664-RA, CG14667, CG14668, CG14669, CG14669-RA, CG14671, CG1468, CG14687, CG14688-RB, CG14693, CG14696, CG14696-RA,
CG14708, CG14710, CG14712, CG14715, CG14721, CG14731, CG14736, CG14739, CG14740, CG14742, CG14743, CG14743-RA, CG14755-RA, CG14756, CG14762, CG14762-RA, CG14764, CG14764-RA, CG14764-RB, CG14766, CG14767, CG14767-RB, CG14777, CG14778, CG14778-RA,
CG14786-RA, CG14795, CG14796-RA, CG14810, CG14823, CG14829, CG14830, CG14830-RA, CG14839, CG14840, CG14852, CG14852-RA, CG14853, CG14855, CG14856, CG1486, CG14860, CG14861, CG14864, CG14864-RA, CG14879, CG14891, CG14891-RA, CG14892, CG14903,
CG1492, CG14929-RA, CG14930, CG14933, CG14935-RB, CG14950-RB, CG14958, CG14958-RA, CG14965, CG14966, CG14967-RA, CG14968, CG14969, CG14971, CG14982, CG14985, CG14985-RB, CG14989, CG14990, CG14990-RA, CG14995, CG14995-RC, CG14995-RD, CG15004-RA, CG15011,
CG15012, CG15019, CG15020, CG15020-RA, CG15021, CG15025, CG15035, CG1504, CG15046, CG15046-RA, CG15072-RB, CG15073, CG15082, CG15083, CG15086, CG15096, CG15097, CG15098, CG15111, CG15115, CG15117, CG15117-RC, CG15118, CG15120, CG15120-RA,
CG15124, CG1513, CG15130, CG15141, CG15143, CG15143-RA, CG15160, CG15165, CG15172, CG15196, CG15199, CG15208, CG15209, CG15210, CG15210-RA, CG15227-RA, CG15233, CG15233-RA, CG15236, CG15237, CG15246, CG15263, CG15267-RA, CG15279, CG15283,
CG15286, CG1529, CG15296, CG15296-RA, CG15308, CG15308-RB, CG15312, CG1532, CG15335-RB, CG15336, CG15337, CG15343, CG15347, CG15347-RB, CG15353, CG15353-RA, CG15356, CG15356-RA, CG15362, CG15365, CG1537, CG15375, CG15382, CG15385, CG15386,
CG15390, CG1540, CG15403, CG15404, CG15404-RA, CG15407, CG15412, CG15414, CG15431, CG15432, CG15435, CG15439, CG15445, CG15449, CG15456, CG15456-RA, CG15460-RB, CG15460-RC, CG15461, CG15465, CG15475, CG15480, CG15484, CG15498, CG15514,
CG15522, CG15523-RB, CG15525, CG15528, CG15529, CG15530, CG15533, CG15533-RA, CG15535, CG15536, CG15537, CG15542, CG15543, CG15561, CG15594, CG15601, CG15609-RE, CG15611, CG15617, CG15628, CG15638, CG15639, CG15639-RA, CG15641, CG15641-RA,
CG15642, CG15649, CG15651, CG15653, CG15653-RA, CG15658-RA, CG15673, CG15673-RC, CG15705, CG15706, CG15708, CG1571, CG15711, CG15717, CG1572, CG15728, CG15731, CG15731-RA, CG15739, CG15741, CG15742, CG15742-RC, CG15744-RA, CG15747, CG1575,
CG15760, CG15765, CG15771, CG1578, CG15784, CG15803, CG15803-RA, CG15814, CG15818, CG1582, CG15822, CG15824, CG15828-RB, CG15861, CG15873, CG15877, CG15890, CG15891, CG15894, CG15908, CG15919, CG15919-RA, CG15922, CG15923, CG15927,
CG15930, CG1607, CG1620, CG1622, CG1628, CG1632, CG1635, CG1636, CG1637, CG1638, CG1647, CG1648, CG1663, CG16700, CG16704, CG1671, CG16713, CG16716-RB, CG16717, CG16718-RB, CG16721, CG16727, CG16736, CG16736-RA, CG16743,
CG16751, CG16753, CG16758, CG16758-RE, CG1677, CG16775, CG16779, CG16779-RA, CG16787, CG16798, CG16799, CG16799-RA, CG16800, CG16804, CG16815, CG16824, CG16826, CG16833-RB, CG16849-RA, CG16854, CG16863, CG16888, CG16890, CG16903, CG16908-RA,
CG16926, CG16933, CG1695, CG16952, CG16953, CG16956, CG16956-RA, CG16970-RA, CG16971, CG16972, CG16978, CG16985, CG16986, CG16989, CG16995, CG16995-RA, CG16998, CG17002, CG1701, CG17019, CG1703, CG17032, CG17047, CG17047-RA, CG17048,
CG17068, CG17075, CG17078, CG17090-RA, CG17107, CG17110, CG17118, CG17124, CG17127, CG17127-RA, CG17140, CG17145, CG17159, CG17163, CG17168, CG17186, CG17190, CG17192, CG17193, CG17195, CG17196, CG17196-RA, CG17198, CG17207, CG17209-RC,
CG17219, CG17224, CG17230, CG17233, CG17239, CG1724, CG17242, CG17249, CG17264, CG17266, CG17267, CG17270, CG17271, CG17272, CG17292, CG17298, CG17319-RA, CG17321, CG17323-RA, CG17327, CG17328, CG17337-RA, CG17338, CG17343, CG17344,
CG17349, CG17364, CG17370-RC, CG17376, CG17377, CG17378, CG1738, CG17385, CG17404, CG17404-RA, CG17477, CG17490, CG17544, CG17549, CG17562, CG17570, CG17571, CG17572, CG17575, CG17593, CG17597, CG17600, CG17612, CG17612-RA, CG17625,
CG17636, CG17636-RA, CG1764, CG17646, CG17646-RA, CG17648, CG17650, CG17652, CG17658, CG17660, CG17667-RB, CG17681, CG17681-RA, CG17689-RA, CG17707, CG17712, CG17721, CG17734, CG17734-RB, CG17735-RB, CG17738, CG17739, CG1774, CG17740, CG17746,
CG17754, CG17754-RA, CG17768, CG17776, CG17778, CG17780, CG17781, CG17784, CG17786, CG17803, CG17806, CG17816, CG17819, CG17834, CG17837, CG17838-RE, CG17838-RF, CG17839, CG17839-RC, CG17841, CG17919, CG1792, CG17928, CG17930, CG17977,
CG17994, CG17999, CG18004, CG18004-RA, CG18011, CG18048, CG1806, CG18065-RA, CG18067-RA, CG1809, CG18094, CG1812, CG18135, CG18135-RA, CG18135-RC, CG18135-RD, CG18170, CG18171, CG18213, CG18213-RB, CG18231, CG1824, CG18259, CG18262, CG18265,
CG18268, CG18301, CG18302, CG18302-RA, CG18324, CG18343, CG18373, CG1840, CG18418, CG18418-RA, CG18420, CG18428, CG18428-RA, CG18467, CG18469, CG1847, CG18476, CG18501, CG18507, CG18507-RB, CG18518, CG18528, CG18530, CG18530-RA, CG18536,
CG18537, CG18537-RA, CG18539, CG18539-RA, CG18547, CG18549, CG18563, CG18585, CG18599, CG18622, CG18635, CG18649, CG18649-RA, CG18656, CG18659, CG18659-RA, CG18731, CG18731-RA, CG18745, CG18764, CG18766, CG18808, CG18808-RA, CG18814, CG18815-RA,
CG18870, CG1888, CG1896, CG1902, CG1909, CG1910, CG1927, CG1941, CG1943, CG1965, CG1983, CG1998, CG2003, CG2004, CG2006, CG2017, CG2021, CG2059, CG2063, CG2065, CG2076, CG2082, CG2111, CG2116, CG2120,
CG2124, CG2126, CG2162, CG2176, CG2186, CG2201, CG2202, CG2209, CG2211, CG2217, CG2218, CG2224, CG2225, CG2233, CG2246, CG2247, CG2258, CG2260, CG2269, CG2291, CG2310, CG2321, CG2336, CG2444, CG2519,
CG2540, CG2604, CG2608, CG2611, CG2616, CG2617, CG2641, CG2656, CG2680, CG2681, CG2685, CG2694, CG2698, CG2701, CG2747, CG2765, CG2767, CG2772, CG2790, CG2794, CG2807, CG2816, CG2818, CG2841, CG2852,
CG2861, CG2865, CG2875, CG2887, CG2889, CG2906, CG2907, CG2909, CG2921, CG2924, CG2926, CG2930, CG2931, CG2961, CG2972, CG2991, CG2993, CG30001, CG30015, CG30020, CG30022, CG30039, CG30041, CG30046-RB, CG30047,
CG30049, CG30050, CG30050-RB, CG30058, CG30060, CG3008, CG30080, CG30083, CG30083-RA, CG30088, CG30088-RB, CG30089, CG3009, CG30091, CG30091-RA, CG30096, CG30099, CG30100, CG30103, CG30105, CG30108, CG30115-RE, CG30116, CG30120, CG30122,
CG30122-RB, CG30148, CG30151, CG30156, CG30158, CG30172, CG30182, CG30183, CG30187, CG30187-RC, CG30195, CG30196-RA, CG30197, CG30284, CG30285-RA, CG30289, CG3032, CG30323, CG30338, CG30345, CG30346, CG30349, CG30356, CG30356-RA, CG3036,
CG3037, CG30373, CG30376, CG30377, CG30377-RA, CG30378, CG30379, CG3038, CG30380, CG30381-RB, CG30387-RG, CG30389, CG30391-RA, CG30392, CG30392-RA, CG30394, CG30398, CG30398-RA, CG30403, CG30403-RB, CG30411, CG30414-RA, CG30419, CG30423, CG30423-RB,
CG30440, CG30459, CG30459-RA, CG30460, CG30460-RA, CG30460-RB, CG30461, CG30466, CG30466-RA, CG30471-RA, CG30472, CG30472-RA, CG30480, CG30480-RA, CG30484, CG30484-RA, CG30487, CG30492, CG30492-RE, CG3061, CG3071, CG3078, CG3085, CG3091, CG3097,
CG31016, CG31028-RC, CG31030-RA, CG31033-RB, CG31033-RE, CG31036, CG31038, CG31038-RC, CG3104, CG31041, CG31041-RA, CG31051, CG31063, CG31064, CG31064-RE, CG31068, CG31075, CG3108, CG31086, CG31086-RA, CG31088, CG31098, CG31102, CG31103, CG31109,
CG31111, CG31120-RB, CG31121, CG31122, CG31123, CG31125, CG31126, CG31126-RA, CG31140, CG31140-RC, CG31141, CG31149-RA, CG31156, CG31157, CG31169, CG31169-RB, CG31176, CG31178, CG31183, CG31188, CG31191, CG31198, CG31211, CG31220-RA, CG31221,
CG31222-RA, CG31224, CG31230, CG31232, CG31279, CG31279-RB, CG31284-RA, CG31313, CG31321, CG31342, CG31367-RA, CG31368, CG31371, CG31371-RB, CG31372, CG31381, CG31381-RA, CG31388-RA, CG31407, CG31419, CG31493, CG31516, CG31522, CG31522-RD, CG31530-RA,
CG31542, CG31548, CG31612, CG31619-RB, CG31626, CG31626-RB, CG31627, CG3163, CG31635, CG31637, CG3164, CG31650, CG31659, CG31659-RA, CG31675, CG31678, CG3168, CG31688, CG31689, CG31704, CG31705, CG31710, CG31715, CG31729, CG31735,
CG31740, CG31741, CG31751, CG31759, CG31759-RC, CG31763-RA, CG31772-RA, CG31789, CG31793, CG31798, CG31800, CG31804, CG31807, CG31808-RC, CG31809, CG31819, CG31823, CG31832, CG31848, CG31848-RA, CG31862, CG31869, CG31875, CG31875-RA, CG31886,
CG31913, CG31924, CG31928, CG31954, CG31955, CG31959-RB, CG31974, CG31975-RA, CG31976-RA, CG3198, CG31998, CG31998-RA, CG32016-RC, CG32017, CG32022, CG32039-RA, CG32043-RC, CG32052, CG32061, CG32066, CG32069, CG32071, CG32084, CG32085, CG32091,
CG32099, CG32100, CG32104, CG32104-RB, CG32107, CG32107-RA, CG32108-RA, CG32121, CG32121-RB, CG32132-RA, CG32147, CG32148, CG32152, CG32158, CG32158-RE, CG32164-RA, CG32170, CG32176, CG32194, CG32195, CG32195-RA, CG32196, CG32201, CG32202, CG32204,
CG32206, CG32213, CG32213-RB, CG3222, CG32221, CG32225, CG32225-RA, CG3223, CG32236, CG32243, CG32249, CG3225, CG3226, CG32263-RA, CG32264, CG32264-RB, CG32264-RE, CG32264-RF, CG32267, CG32271, CG32280, CG32283-RA, CG32284, CG32301, CG32301-RC,
CG32306-RD, CG32313, CG32316, CG32318, CG32333, CG32364-RA, CG32369, CG32372-RA, CG32373, CG32374, CG32377-RA, CG32391, CG32425, CG32428, CG32428-RA, CG32432, CG32436, CG32444, CG32447, CG32448, CG32450, CG32452, CG32452-RB, CG32454, CG32473,
CG32473-RA, CG32473-RB, CG32473-RC, CG32483, CG32506-RB, CG32512, CG32521-RA, CG3253, CG32536, CG32541-RA, CG32547, CG32548, CG32549-RA, CG32551, CG32554, CG3257, CG32573, CG32573-RA, CG32576, CG32579, CG32584, CG32591, CG32626-RD, CG32633-RA, CG32638,
CG32647, CG32655, CG32668, CG32679, CG32679-RA, CG32683, CG32685-RC, CG32686, CG32686-RB, CG32687, CG32695, CG3270, CG32700, CG32705, CG32706, CG32708, CG32708-RA, CG32717-RA, CG32720, CG32726, CG32727, CG32727-RA, CG32741-RA, CG32763-RA, CG32767
